Organism: Drosophila melanogaster
Source: FlyEnrichr library GO Biological Process 2018
Set type: genes annotated to a Gene Ontology biological process

Genes (17):
CG17917, Pebp1, G9a, CG17919, me31B, Traf6, Rm62, CG7054, CG10333, Atg7, CG30060, CG10298, a5, Toll-7, Charon, CG6180, Atg18a

Set: regulation of response to biotic stimulus (GO:0002831)
